Compound: isopropanol
Species: Homo sapiens
Database: DSigDB
Evidence: Therapeutic Target Database

Inhibitor (7):
AHCY, GCH1, HMOX1, NOS3, NR1H2, PLA2G2A, TNF
